# Epg5

Organism: Mus musculus
Source: miEAA, miRTarBase mature

microRNAs (10):
- mmu-miR-3064-5p
- mmu-miR-3085-3p
- mmu-miR-3470a
- mmu-miR-129-2-3p
- mmu-miR-129-1-3p
- mmu-miR-1896
- mmu-miR-5125
- mmu-miR-129-5p
- mmu-miR-3087-3p
- mmu-miR-3110-5p
